Disease: Diamond-Blackfan anemia 16
Species: Caenorhabditis elegans
Database: Alliance of Genome Resources disease annotations
Description: A Diamond-Blackfan anemia that has material basis in heterozygous mutation in the RPL27 gene on chromosome 17q21.31.
Identifier: DOID:0111893
Synonyms: DBA16; RPL27-RELATED CONDITION; RPL27-related Diamond-Blackfan anemia
Parent terms: is a autosomal dominant disease; is a Diamond-Blackfan anemia
Evidence codes: IEA electronic annotation

Associated genes (1):
- rpl-27 (Large ribosomal subunit protein eL27): implicated via orthology, IEA based on RPL27 (Hsa)
